Organism: Mus musculus
Source: MSigDB 2026.2.Mm, GO biological process

Members (798):
Gpr37l1, Tlcd3b, Wnt7a, Sinhcaf, Nrp1, Gpr137b, Tjp2, Irgm1, Cd69, Tgfb1i1, Msx2, Klf13, Adcyap1, Casz1, Gli2, Nkx2-2, Cntfr, Thy1, Erbb2, Pramel46, Ifng, Tnr, Gdpd2, Nr1d1, Idh2,
Mir7-1, Tob1, Ranbp3l, Smad3, Sfrp1, Ptpn2, Mycn, Thoc5, Trpc6, Ttpa, Trim6, Plpp7, Mmp11, Col5a2, Tmem18, Cldn18, Fmr1, Nfatc4, Lrp4, Oog1, Snai2, Wnt4, Tunar, Csf1r, Gdi1,
Calca, Suz12, Mecp2, Pcm1, Flcn, Zfp932, Nppc, Olig2, Tcf15, Oog2, Cdkl3, Rag2, Ccl9, Mib1, Hopx, Notch4, Gps2, Nkx2-5, Spsb3, Ddit3, Mir204, Cdkn2b, Sall1, Smo, Pramel26,
Ccnd2, Fgfr1, Pdgfb, Pramel40, Dlx2, Tmem176b, Enpp1, Rpl3l, Mir137, Slc6a4, Foxp1, Dtx1, Mbp, Cdkn2a, Cers2, Kctd11, Mettl14, Dkk1, G6pdx, Trib2, Cav3, Wnt1, Mir30c-1, Hspb1, Rc3h2,
Cdc73, Cfl1, Chrd, Jdp2, Socs1, Draxin, Myocd, Cited1, Hspa9, Trim72, Nog, Ccn3, Spry2, Rnf10, Ipo7, Trim62, Trib3, Tnfaip6, Foxa1, Il4, Hpn, Nf1, Rap1gap, Pak1, Fbxo11,
Lingo1, Nelfb, Capn3, Twist1, Meis2, Atoh1, Clec2d, Pcid2, Ythdf2, Ppp3ca, Ptn, Six2, Opcml, Akirin1, Rflna, Pitx3, Trio, Fndc3b, Dpysl5, Ankrd17, Smarcc1, Smarcd1, Phox2b, Pparg, Kras,
Il17rd, Sox6, Brd9, Stat5b, Krt15, Pramel12, Bambi, Gata3, Tomm70a, Fgf9, Rarb, Ybx1, Hey1, Abcg1, Pramel41, Wwtr1, Itgb1, Inpp4b, Cntf, Tmem131l, Ccdc85b, Tlx2, Rhob, Stat3, Ltf,
Mir669a-3, Mir205, Rara, Pramel22, Dll1, Pramel18, Pik3r1, Lin28a, Ascl2, Vegfa, Skil, Mir133a-1, Fermt2, Tmem182, Bmp2, Lrp5, Rhoa, App, Syngap1, Ezh2, Ntrk3, Akap1, Cmtm5, Zfpm1, Ulk1,
Ovol2, Lrrc17, Wnt7b, Appl2, Fstl3, Sox2, Lag3, Ubash3b, Tcta, Shb, Crim1, Ptch1, Pramel38, Tmem178, Ppard, Cdk12, Oog4, Pramel24, Msx1, Nfatc3, Cxcl10, Efna1, Myc, Pramel16, Hbp1,
Foxe3, Trpm4, Prdm16, Il18, Npr2, Stac2, Itgb3, Mir669a-2, Lmo2, St6gal1, Dusp10, Rbm15, Pramel25, Mir214, Pthlh, Bcl7c, Ppara, Mir23a, Taok3, Bhlhe41, Nkx6-3, Tlx3, Tbx21, Crp, Gdf5,
Fgf10, Tob2, Ctnnb1, Efemp1, Cib1, Id1, Sox8, Sfrp2, Ntm, Apbb1, Prpf19, Zbtb46, Cdk5, Gli3, Nkx2-1, Ptprs, Usf3, Bmp7, Loxl3, Pramel48, Pglyrp2, Mmp9, Fbxw7, Mir133b, Mad2l2,
Trp53, Epha4, Cav1, Men1, Runx3, Il4ra, Ppp2ca, Sox11, Mir448, Sorl1, Slc4a2, Wnt9a, Mstn, Dsp, Nphp3, Ulk2, Bcl7a, Hlx, Ccl11, Lilrb4a, Sema4f, Smarca4, Prl2c2, Pou5f1, Daxx,
Isl1, Pramel45, Bmp4, Pramel19, Bdnf, Plxna3, Bicra, Esrrb, Nepro, Cartpt, Tnf, Trpv4, Rnf6, Clec2g, Ucma, Sox9, Rapgef2, Vegfc, Actb, Rflnb, Smad6, Rtn4r, Pglyrp4, Prdx2, Rgma,
Rbpms2, Tgfbr1, Trp63, Spry1, Prtg, Pramel53, Tmem98, Hoxa2, Myb, Nfkbid, Rcan1, Sema3g, Ltbp3, Mapk1, Foxp4, Leo1, Ahr, Sema4d, Mdk, Pramel6, Erfe, Rab44, Foxa2, Hdac7, Notch1,
Acvrl1, Vax1, Daam2, Lgals1, Il36g, Ctdp1, Frs2, Hdac6, Slit1, Grem1, Pax6, Fgfr3, Inpp5d, Jag1, Tent5c, Bcl11a, Ihh, Paf1, Wnt3a, Nbn, Actl6a, Smad4, Pou4f2, E2f1, Foxo1,
Ccl3, Tnfsf18, Ldb1, Pramel14, Mbnl3, Ankrd26, Kat5, Reg3g, Hnrnpu, Dact3, Stat1, Smurf1, Ski, Sema3f, Hey2, Frzb, Sdhaf2, Cdk5rap2, Epha7, Sema3a, Mir154, Lrp6, Gm16367, Tbx3, Negr1,
Irx3, Bmal1, Cd24a, Tmem53, Bbs12, Cntn2, Eif4e, Rbpj, Skic8, Pramel32, Nrarp, Nucb2, Pramel28, Rc3h1, Med1, Socs5, Fgf23, Il2, Rgs4, Hook3, Spag9, Lhx2, Qki, Rbm10, Foxp3,
Id3, Mkx, Dmd, Sox4, Fzd7, Mfn2, Fezf2, Prdm6, Trp73, Sra1, Lbx1, Pramel11, Pramel15, Nr5a2, Sostdc1, Ednrb, Tgfb2, Igf2, Id4, Pbx1, Vasn, Spdef, Ss18, Shh, Foxo3,
Vhl, Mt3, Ctdsp1, Hdac8, Hmgb3, Mir125a, Col5a1, Aspm, Noct, Pramel1, Cftr, Tmem119, Dsg2, Ldlr, Bicral, Dnajb11, Ucn2, Wnt3, Sort1, Twsg1, Pkp2, Lsm1, Adamts7, Pglyrp3, Nme1,
Sema6d, Itgav, Kdm4a, Cul5, Pin1, Smad7, Hoxa5, Tbx6, Cntn4, Trib1, Zfp750, Oog3, Ostn, Igfbp5, Pramel44, Calr, Dixdc1, Dab2ip, Ceacam1, Cul4a, Ddx6, Eif4enif1, Pramel7, Mir217, S1pr3,
Mafb, Nkx6-2, Dynlt1b, Tmsb4x, Pdcd4, Spred1, Csrp3, Abca5, Meis1, Iqcb1, Tcf7l2, B2m, Fbn1, Pramel33, Zeb1, Stat5a, Ptpn11, Mir135a-1, Ascl1, Dlk1, Rb1, Shoc2, Mixl1, Pramel43, Reg3a,
Pten, Lbh, Sema6c, Apcs, Cit, Pramel29, Cd44, Dll3, Runx1, Zfp36l1, Pramel27, Pi16, Pramel23, Spinkl, Cxcl14, Ccr5, Sema5a, Extl3, Tspo, Ccl21b, Pramel20, Hoxb8, Ctla4, Prmt1, Fgl2,
Arhgef2, Igfbp2, Tnfsf4, Mir30c-2, Mark1, Ctr9, Gorasp1, Actl6b, Prickle1, Cdk6, Dnmt1, Riox1, Trpc5, Disp3, Sod2, Ptprb, Snai1, Six4, Wnt10b, N4bp2l2, Tcf23, Pramel5, Ovol3, Runx1t1, Actr3,
Pilrb1, Ifnb1, Zbed6, Cdk13, Hes5, Zfp608, Axin1, Cbfb, Foxj1, Iapp, Ehmt1, Ccnk, Igdcc4, Kdm1a, Nkx6-1, Rest, Bcl6, Zfp36, Fas, Zfp418, Fuom, Dlx1, Wee2, Smarca2, Cysltr2,
Bmpr1a, Lmx1a, Pth, Pramel21, Fuz, Tmem64, Prmt5, Pias3, Gpr55, Med28, Hes1, Tnpo2, Pramel47, Zhx2, Lyn, Hdac5, Bhlha15, Mir338, Ifrd1, Pf4, Srsf6, Elf5, Brinp1, Tgfbr3, G6pd2,
Hoxa7, Asxl1, Adgrv1, Pramel13, Mir133a-2, Lrp3, Ncor2, Abcc8, Ctnna1, Ptbp1, Flt3, Mag, Osr1, Map2, Anp32b, Fbxo7, Cdh1, Tsc2, Xbp1, Kat8, Nr2e1, Nfkbia, Gpr137, Trak2, Bex1,
Foxj2, Tnfrsf11b, Spred2, Ryk, Ldlrad4, Spart, Atf5, Clec12a, Ush2a, Pramel35, Ccl17, Chadl, Insig1, Foxg1, Yy1, Nanog, Ypel4, Hmg20a, Rufy3, Trpv1, Ephb2, Gsk3b, Tmem176a, Gper1, Pax4,
Tert, Jak3, Pawr, Adipor1, Rora, Isl2, Ptgr3, Nfatc2, Tgfb1, P2ry12, Tsc22d1, Irf1, Gpr171, C1ql4, Foxo4, Eid2b, Appbp2, Rarg, Arhgap4, Zbtb7b, Id2, Gsk3a, Areg, Limd1, Hand2,
Cd74, Zfhx3, Psen1, Nfatc1, Mbd1, Fstl4, Pramel42, Trp53inp1, Pramel30, Nkx3-2, Il1b, Zc3h12a, Nmrk2, Slc7a10, Gpr68, Slit2, Hdac3, Sirt2, Zfp36l2, C1qc, Pramel34, Sox10, Zfp800, Nox1, Nodal,
Igf1, Dpf2, Adipoq, D130043K22Rik, Zfp35, Ereg, Rtn4, Ptk2b, Drd3, Sirt1, Six3, Glis1, Yap1, Egfr, Ccn4, Epha3, Hmga2, F2, Fgf13, Trem2, Trim46, Hdac4, Ntn1, Anxa1, Nbr1,
Ptger3, Gdf11, Dip2b, Twist2, Tsku, Wnt5a, Fst, Sox3, Gabpa, Rgs2, Ncoa3, Dab1, Adamts12, Zc3h8, Eif2ak4, Mesp1, Zfp536, Axin2, Trim11, Hoxa9, Itpkb, Gata2, Grb14, Tbx1, S100b,
Syt4, Clec2i, Gdf3, Bcl7b, Notch3, Il1a, Spred3, Ywhah, Ankrd2, Rorb, Efnb3, Hmgb1, Pramel31, Il17d, Pramel51, Pglyrp1, Ephb1, Zfpm2, Dicer1, Pramel17, Gfi1, Nfe2l2, Ptk2

Gene set: GOBP_NEGATIVE_REGULATION_OF_CELL_DIFFERENTIATION
negative regulation of cell differentiation
Exact source: GO:0045596
